GO term: L-histidine N-acetyltransferase activity
Species: Danio rerio
Database: Gene Ontology annotations
Description: Catalysis of the reaction: L-histidine + acetyl-CoA = N(alpha)-acetyl-L-histidine + CoA + H+.
Identifier: GO:0047981
Synonyms: histidine N-acetyltransferase activity
Parent terms: is a L-amino-acid N-acetyltransferase activity
Aspect: molecular function
Evidence codes: IEA electronic annotation

Genes annotated directly (1):
- nat16 (N-acetyltransferase 16): enables, IEA
